# maintenance of translational fidelity

Organism: Candida albicans SC5314
Source: Gene Ontology annotations
Aspect: biological process
Evidence codes: IBA biological aspect of ancestor

Suppression of the occurrence of translational errors, such as codon-anticodon mis-paring, during the process of translation of a protein using an mRNA template.

Genes annotated directly (1):
- RPS12 (40S ribosomal protein eS12): involved in, IBA

Identifier: GO:1990145
Parent terms: is a macromolecule biosynthetic process; part of translation
